# ferric iron binding

Organism: Candida tropicalis MYA-3404
Source: Gene Ontology annotations
Aspect: molecular function
Evidence codes: IEA electronic annotation

Binding to a ferric iron ion, Fe(III).

Genes annotated directly (3):
- CTRG_01732 (uncharacterized protein): enables, IEA
- YFH1 (ferroxidase): enables, IEA
- CTRG_00171 (uncharacterized protein): enables, IEA

Identifier: GO:0008199
Parent terms: is a iron ion binding
